ONECUT3 human tf ARCHS4 coexpression
Homo sapiens, Enrichr library ARCHS4 TFs Coexp

Set type: genes whose expression correlates most with the named gene across public RNA-seq samples
Resource: http://amp.pharm.mssm.edu/archs4

Genes (299):
NUGGC, ZNF382, RPL32P3, SPIRE2, MPLKIP, NUCLEOLINP1, ZNF414, LCMT2, DNAJC28, MED19, HEPACAM, LMOD3, RP11-685B14.3, MOGAT3, NEK8, RPGRIP1, GPLD1, GTF2IP13, PCDHGA6, SAG, CA5A, RP11-229P13.2, HINFP, RP11-467N20.7, MARVELD3,
ARIH1, ADAM29, PDCD6IPP2, IFNL3P1, ZNF506, CACNA1A, ZNF70, LIN52, PCDHA5, IRF1, AC016712.1, DNASE1, ZDHHC15, ATP1A4, RSKR, PIGB, WIPF3, RP11-307A17.2, RNFT2, PHC3, MRPL49P1, ARHGEF26, SCRG1, KCNJ14, KCNG4,
SUZ12P1, ARL10, LRRC74B, RP1-296G17.3, RP11-694O4.1, KLLN, RP11-628J14.1, MARCKSL1P2, GFPT1, DNAL1, GPR157, NCR1, TIMM29, ZBTB8B, PDZD7, RP11-93O17.2, BPNT1, ZNF674, HSPA4, ZNF264, WTIP, CPEB1, APOOL, ST3GAL2, ZNF665,
ASPA, C2orf81, HMGN1P14, ZNF688, KIF6, ZNF99, APOBEC3D, H4C15, CNNM2, IRF2BPL, PRKN, ZNF557, SLC35G5, NOG, PAQR7, ANKS1B, ME2, C1orf167, HTATSF1P1, ADAMTSL3, MEMO1, PKD1L2, RP11-617J18.1, WNT2B, FOXL2NB,
HEATR3, RNF24, ZNG1C, RP11-113I24.1, CCNB3P1, RPS6KA5, CICP27, CMB9-22P13.1, NOVA2, RP11-15G8.1, KCNJ2, RPL31P11, SPECC1, TNFSF13B, IL5RA, HS3ST1, PPP1R26P4, COA8, SIX3, ZNF793, PROSER3, RP11-292B8.2, ASB3, PCDHB1, LYRM1,
ITFG1, SLC25A45, CNTLN, MORN3, SPATA17, ZDHHC14, MORC2, RP11-179A10.2, SCLY, ZNF891, BRAT1, SLITRK5, C4orf36, NXPE3, RPS14P4, RP11-690G19.4, CCNI2, YIPF4, KLK11, MMAB, RP11-462B18.1, KIR3DX1, SEPTIN14, ZNHIT1, SCAND2P,
Z97634.3, ZC3H18, RHD, TRIM73, ARL17B, LYRM4, VDAC1P8, KARS1P3, CTD-2521M24.4, SRGAP1, KIAA1210, ARID3A, RP11-43P5.1, RAB12, EFCAB11, YWHAQP5, TIAM2, RP1-283E3.4, CDKL1, EXPH5, FAM221A, VENTX, HNRNPA1P54, BTN3A2, TOGARAM2,
RP11-111M22.2, RP11-1094M14.7, TRIML2, MIXL1, ZNF26, TMEM213, GTF2H5, NABP1, FAM3A, RP11-334E6.2, ZNF587, GRAMD4P3, AFG2A, PGBD4, MACC1, EPHX4, TSLIG1, HOOK3, TSLIG3C, ATAD3C, FAM124A, SETP12, RP11-290O12.1, RP11-354K4.1, RP11-473P24.2,
AC073065.3, CRX, TTPA, FFAR4, CIBAR1P2, TMEM192, RILPL1, ERCC4, PDE11A, CHST5, RP11-346I3.2, SCIN, TRABD2A, RP11-350G24.2, COG7, MTND2P23, NTNG1, ZNF519, PLD5, MRPS23, MLLT3, RP11-113D6.10, ZNF302, OPA3, LPIN3,
RIC3, RP11-24B13.2, CHMP3, KB-1980E6.2, HCAR1, ZBTB8A, VRK3, SHOX, NIFKP4, ANK3, PRSS27, WFDC11, PDGFA, EML6, ZNF835, TMEM239, TRIM41, SLC60A2P1, MIDEAS, MTHFD2P1, C10orf67, TPM4P1, TMEM145, FGF8, RP11-358L22.2,
GPR35, RP11-451G4.2, RP11-503N18.5, AC005752.10, AC013474.4, MYO10, BCORP1, SLC25A48, ZNF527, RP11-10O17.1, FKBP9P1, STPG1, BMPR1B, MCF2L2, FOXP1, U2AF1L4, CHST12, SLITRK2, HMGB3P17, GPM6A, MAS1, CTD-2299E8.1, SPRYD4, COMMD4, RP11-324H7.1,
AVL9, KLRD1, AC008686.1, BRD3OS, NAALADL2, CAMK2B, AC008132.13, CEP41, DCAF10, MARCHF6, RP11-484L7.1, KCTD19, UBTFL9, DMAC2L, PLEKHA3, USP8, TTC28, NPFFR1, COLEC12, PDE6B, NHP2P2, FAM107A, CEP43, MARVELD2
